Tetraodon miurus: curated Gene Ontology annotations
Source: UniProt-GOA
Evidence codes: ISS sequence or structural similarity

cytoplasm (cellular component, GO:0005737)
- tp53 (Cellular tumor antigen p53): located in, ISS

mitochondrion (cellular component, GO:0005739)
- tp53: located in, ISS

nucleus (cellular component, GO:0005634)
- tp53: located in, ISS

molecular condensate scaffold activity (molecular function, GO:0140693)
- tp53: enables, ISS

promoter-specific chromatin binding (molecular function, GO:1990841)
- tp53: enables, ISS

DNA damage response (biological process, GO:0006974)
- tp53: involved in, ISS

positive regulation of transcription by RNA polymerase II (biological process, GO:0045944)
- tp53: involved in, ISS
